diazoxide
Homo sapiens, DSigDB

Evidence: ChEMBL activity

Targets (3):
- CYP1A2 (cytochrome P450 family 1 subfamily A member 2): AC50 3162.28 nM; AC50 1995.26 nM
- CYP2D6 (cytochrome P450 family 2 subfamily D member 6 (gene/pseudogene)): Potency 7943.3 nM; AC50 7943.28 nM
- EHMT2 (euchromatic histone lysine methyltransferase 2): Potency 2818.4 nM
